H3K36me3 Rectal Smooth Muscle
Homo sapiens, Enrichr library Epigenomics Roadmap HM ChIP-seq

Set type: genes marked by a histone modification in a cell type, from ChIP-seq
Resource: http://www.roadmapepigenomics.org/

Genes (134):
ACADS, ACD, ADAM20, ALKBH4, ANKZF1, APOBEC3B, APOBEC3D, APOBEC3F, APOBEC3G, APOBEC3H, ATG9A, ATXN7L1, AVIL, B3GALT4, BAIAP2L2, BANF1, BCLAF1, BLOC1S3, CALM2, CAPRIN1, CDC26, CEP350, CNOT2, CTDNEP1, DDAH2,
DENND2A, DENND4B, DIDO1, DNAJB7, DNAJC4, EIF1AD, ELMO3, EPC1, FAM162A, FBXO22, FLNB, GDI1, GDPD3, GPAA1, HECTD3, HEXIM2, HOXA5, HOXB6, HSPA4, ID2, JUN, KBTBD4, KCNJ14, KHDRBS1, KIAA1671,
KLF10, KPNA4, LPXN, LRWD1, MAMDC4, MAN2B1, MATN1, MED13, MGAT5, MIR103A1, MIR106B, MIR1224, MIR186, MIR195, MIR218-2, MIR25, MIR374B, MIR374C, MIR421, MIR497, MIR93, MOAP1, MYO1G, MZB1, NDOR1,
NDUFAB1, NDUFS3, OGG1, OR10AD1, PAQR7, PCDHGB6, PEX11B, PHLPP2, PLEKHG4, PLOD3, POLD1, PPOX, PPP4C, PQBP1, PRAF2, PRDX5, PRMT3, PRPF4, PRPF40A, PRRT3, PSPC1, PTPRA, RAB35, RAD54L2, RANGRF,
RNF181, RPL23A, RPS15A, SART3, SDHD, SH3GLB1, SLC4A1AP, SNAP47, SNHG9, SNORD32A, SNORD33, SNORD82, SUPT4H1, SUPT7L, SURF6, TAS2R4, TIMM17B, TIMM8B, TLCD2, TM2D1, TMEM88, TRMT112, TSPAN18, TSSK4, TUBGCP2,
TUFT1, USP20, UTP14A, UTP14C, WDR83, WIZ, ZCCHC8, ZFP91, ZNF609
